mRNA_CBX8_19796622
Homo sapiens, Harmonizome dataset ESCAPE Omics Signatures of Genes and Proteins for Stem Cells

Study: PMID:19796622
Set type: PubMedID
Association: gene-PubMedID associations by PubMedID of publication reporting gene signature
Measurement: association by data aggregation

Positive association (161):
ABCA5, ACKR4, ACOT12, ADAMTSL5, AFF2, AGBL2, AMN, ANKRD34A, ANTXRL, AQP8, ARHGAP9, ATP2B4, BDH2, C11orf87, C1QA, C1QTNF9, C2CD4D, CACNG6, CACNG8, CASP12, CBX8, CCDC38, CCDC89, CDC42EP1, CDX1,
CFAP100, CFAP221, CFAP251, CHRNG, CMTM5, COL13A1, CUBN, CYP3A5, CYSRT1, DAB2, DKK1, DLEU7, DLX5, DRAM1, DRD1, DSC1, EED, EGR4, ENTPD1, ENTPD2, EVA1A, EYA2, FHAD1, FLRT1, FMO1,
FOXF2, FOXQ1, GALR2, GATA4, GATA6, GCNT3, GFI1B, GLOD5, GLYAT, H2BP2, HABP2, HBE1, HCK, HESX1, HEYL, HKDC1, HSPB7, HYAL3, IFNA6, IL17B, INHBB, IQCF3, IRAG2, KANK4, KCNC2,
KCNH8, KHDC1L, KHDC3L, KLB, KLRB1, KREMEN2, KRT34, KRT6A, LCAT, LDHB, LFNG, LGALS2, LINGO1, LINGO4, LIPF, LOC100130301, LRRC63, MAGEA9, MKRN2OS, MOBP, MRGPRE, MROH2B, MS4A14, MTNR1B, NAV3,
NHERF4, NINJ2, NKX6-3, NLRP6, NOL4L, NOS1AP, NPPB, NRARP, OPRM1, OR9A2, PDE9A, PDZK1, PGLYRP1, PIANP, PIRT, PLA2G12B, PLEK, POU3F2, PRRT3, PRSS47P, PTGDR, RAB39A, RAB3IL1, RANBP3L, RDH8,
RHD, RNF183, RUNDC3A, S1PR5, SAA2, SACK1B, SAPCD1, SCN2B, SCNN1G, SERPINA1, SHE, SLC35G2, SLC51A, SLC6A11, SNHG14, SORCS2, SPRYD4, SRGN, STMN4, SYNE1, SYNPO2L, TEAD4, TFEC, TIPE1, TLX1,
TLX3, TMPRSS11BNL, TMT1B, TPPP, TRPV5, VN1R4, WNT16, WNT3A, ZDHHC19, ZG16, ZP2

Negative association (327):
GCM2 HMX2 DLL4 CFAP206 CDC50B USP9Y PITX2 NFE2L3 GATA2 DRD4 NPY DNAH7 DSC2 FMN2 SLITRK3 RSRC1 BDNF FOXA1 PSMB11 FGL2 TRPC3 HOXC6 UBE2DNL HOXB5 BARX1
GJA3 IRX2 SOX21 NR4A2 FGF16 GATA3 WNT8A SHOX2 MGLL ZIC2 TMED6 TP63 HS3ST4 RAB9B GBP1 ONECUT2 MSX1 FZD6 GRM6 HOXD1 ICA1L PELI2 IRX3 TIE1 SYNDIG1L
HAS3 LMX1A MLLT10 QPCT PYY DSG1 HOXD11 FRMD4A LRRC31 FOXO4 USP17L5 IGF2BP1 LIM2 LHX5 NAB1 PDE1C CHRM3 NPAS2 RNF212 TAL1 MLLT3 KLF14 HEY2 G6PC1 KCTD1
CASK PGK2 GBP2 ATP1A4 MEIS1 LOC100505767 MAGEB4 NKX2-8 SLITRK4 SLC1A2 ST3GAL6 DMRT2 ATOH1 THRB NR2E3 HHIP MMP16 CDKN2A WNT3 IL15 FLT4 SMIM5 GPR84 HOXB1 CCDC149
GLRA2 POPDC1 CCDC169 CDH20 SHC3 CMKLR2 RSPH10B2 SALL3 TCHH PCDH17 CPB1 HOXA13 CDH9 GPHN ABO PPP1R36 PLCXD3 IGSF11 DNAH17 EBF4 GLRB FGF5 DHH ONECUT1 LYZL4
HOXA1 FFAR2 RSPH4A CD207 PRG4 ERG TWIST1 IRX5 TXN GBP3 PCDH8 FOXD4 AKT3 COMMD3 SLC30A10 SPOCK3 MSX2 TBX4 KCND2 ZDHHC22 PERP CCR7 HOXB8 HORMAD2 ADAM10
RIC3 SLC45A2 MEIS2 HOXD13 GRIN3A CEP350 FOXD1 ANXA10 CALCR ID3 FGF10 C1QL2 CFTR ADCY2 ZIC1 GABRR3 KRTAP6-1 SGMS2 SLC35D3 NR2F1 ASXL3 ARHGAP6 CRYBB2 RPTN FOXC1
HOXA7 HOXB4 ESX1 SPACA3 PDHX MINAR1 CDKN2B GSC A2M PLAGL1 MEF2C OPRK1 PLCE1 IL13RA1 DMRT1 MOS TRIM43 PHKG1 SATB2 PTGR3 TMPRSS11D IL18 COXFA4L2 FGF14 FBP1
ALX1 CACNB2 HIVEP2 CKS1B LEF1 PBX1 ERBIN EN1 CFAP299 NXPH1 WNT5A EFHD1 KIAA1549L HOXC13 PTPRZ1 EBF1 CGAS SIX1 ST8SIA3 CLIC6 EN2 CACNA1S APLN GALNT7 SP5
GLIS3 HECW1 TBX15 WT1 FOXG1 PROX1 INPP4B HOXB13 ISL1 DLX2 GABRA1 RAX RGMA NKX2-4 HAPLN1 FGG LHX2 JAZF1 ABCB5 KCNA6 PODN HOXB7 IRS4 RND3 MAP3K5
CYP7B1 ARSB DMRT3 TRIM43B LMCD1 CNTNAP3 HOXA10 EPHB1 ACOXL ADGRB3 ERICH2 RTL5 PRDM13 KCTD8 BCL11A HOXA5 LMO4 CCND2 HOXD8 SLC9A2 SGK3 COCH PAX6 OR5M8 GUCY1A1
ISL2 NAT8B SFMBT2 RNF217 CNTN5 PGCKA1 PTPRD DIDO1 PRDM8 F10 FGF1 IRX1 DMRTA2 NETO2 GPR171 PTPN20 TPO ITIH4 CLCA3P DLX6 PRKCH ID4 THBD IER5 SLC35F1
GAD1 SPESP1 BMI1 ASZ1 GDPD2 ADAMTS9 SYTL4 CYP1A2 CRISPLD1 OR10A5 ANKRD22 CCDC70 HOXC12 APOC4 ADIPOQ CDH17 FAR2 OLIG3 C8A SP8 CDX2 ZHX1 ARG2 HOXA4 TBX18
GDAP1 ZNF516
